Organism: Saccharomyces cerevisiae S288C
Source: Gene Ontology annotations
Aspect: biological process
Evidence codes: IMP mutant phenotype; NAS non-traceable author statement

Genes annotated directly (6):
- DYN1 (dynein heavy chain): involved in, IMP PMID:21633107; NAS PMID:8248224
- DYN2 (dynein light chain): involved in, IMP PMID:21633107; IMP PMID:22213798; NAS PMID:8248224
- DYN3 (dynein light intermediate chain): involved in, NAS PMID:8248224
- PAC11 (dynein intermediate chain): involved in, IMP PMID:21633107; IMP PMID:23577064; NAS PMID:8248224
- SHE1 (She1p): involved in, IMP PMID:34854468
- TEM1 (Ras family GTPase TEM1): involved in, IMP PMID:21937712

Complexes and other annotated entities (1):
- Cytoplasmic dynein complex: involved in, NAS PMID:8248224

Further genes annotated to more specific terms (14):
- SHP1 (protein phosphatase regulator SHP1)
- BIK1 (Bik1p)
- KIP3 (tubulin-dependent ATPase KIP3)
- JNM1 (Jnm1p)
- SNF1 (AMP-activated serine/threonine-protein kinase catalytic subunit SNF1)
- LDB18 (Ldb18p)
- BNI1 (formin BNI1)
- NIP100 (Nip100p)
- DMA1 (ubiquitin-conjugating protein DMA1)
- ARP1 (actin-related protein 1)
- MYO2 (myosin 2)
- PAC1 (Pac1p)
- ARP10 (Arp10p)
- DMA2 (ubiquitin-conjugating protein DMA2)

GO term: establishment of mitotic spindle localization
The cell cycle process in which the directed movement of the mitotic spindle to a specific location in the cell occurs.
Identifier: GO:0040001
Synonyms: establishment of mitotic spindle localisation; mitotic spindle positioning; mitotic spindle positioning or orientation; spindle positioning involved in mitotic cell cycle
Parent terms: is a establishment of spindle localization; is a microtubule cytoskeleton organization involved in mitosis
Child terms with annotated genes: establishment of mitotic spindle orientation (18)
